Organism: Mus musculus
Source: MSigDB 2026.2.Mm, Mammalian Phenotype Ontology

Members (21):
Actn2, Carm1, Crkl, Ctsl, Fbn1, Fgfr2, Hyal2, Klf3, Micu2, Mrgprd, Mybpc3, Nebl, Nkx2-5, Pitx2, Rxra, Shh, Smg9, Speg, Tbx20, Tnnc1, Ttn

Gene list: MP_ABNORMAL_HEART_LEFT_ATRIUM_MORPHOLOGY
any structural anomaly of the left upper chamber of the heart
Exact source: MP:0003923
